Gene set: Diffuse Panbronchiolitis
Species: Homo sapiens
Database: Harmonizome dataset DisGeNET Gene-Disease Associations
Description: Diffuse panbronchiolitis is a rare chronic inflammatory obstructive pulmonary disease primarily affecting the respiratory bronchioles throughout both lungs and inducing sinobronchial infection. Onset occurs in the second to fifth decade of life and manifests by chronic cough, exertional dyspnea, and sputum production. Most patients also have chronic paranasal sinusitis (Orphanet Rare Disease Ontology, Orphanet_171700)
Link: https://www.disgenet.org/browser/0/1/0/C0878555
Set type: disease
Association: gene-disease associations curated from genetic association studies
Measurement: genetic association by data aggregation from genome-wide association and other genetic association studies

Genes (26):
CXCL8, ERCC2, ERCC3, FEV, FLNB, GC, GTF2H1, GTF2H2, GTF2H3, GTF2H4, GTF2H5, HLA-A, HLA-B, IL17A, ITGA4, ITGAL, ITGB2, MBL2, MLN, MUC22, MUC5B, MUCL3, NXF1, SEC14L2, TENT5A,
USO1
